# ichthyosis follicularis-alopecia-photophobia syndrome 1

Organism: Caenorhabditis elegans
Source: Alliance of Genome Resources disease annotations
Evidence codes: IEA electronic annotation

A syndrome characterized by ichthyosis follicularis, atrichia, and photophobia that has material basis in hemizygous or homozygous mutation in the MBTPS2 gene on chromosome Xp22.12.

Associated genes (1):
- Y56A3A.2 (Membrane-bound transcription factor site-2 protease): implicated via orthology, IEA based on MBTPS2 (Hsa)

Identifier: DOID:0111821
Synonyms: ichthyosis follicularis, atrichia, and photophobia with or without brain anomalies, retardation, ectodermal dysplasia, skeletal malformations, Hirschsprung disease, ear/eye anomalies, cleft palate/cryptorchidism, and kidney dysplasia/hypoplasia; ichthyosis follicularis-atrichia-photophobia syndrome 1; IFAP1; IFAP syndrome 1; IFAP syndrome-1 with or without Bresheck syndrome; IFAP syndrome with or without Bresheck syndrome
Parent terms: is a X-linked recessive disease; is a IFAP Syndrome
